Transcription factor: NFIA (nuclear factor I A)
Species: Homo sapiens
Database: ChEA3 tissue library, colon
Content: genes co-expressed with the factor in samples of this tissue

Co-expressed genes (300):
LPP, FOXP2, DMD, PRUNE2, SETBP1, BNC2, SCN7A, TACC1, PPP1R12B, SLMAP, FAT4, RNF150, PDLIM3, PDE5A, PURA, PGR, SYDE2, ANK2, SYNPO2, LMO3, NFIB, SVIL, NECAB1, STON1, TNS1,
SORBS1, PBX1, PRKG1, PARD3B, CACNA1C, STARD13, AFF1, ZNF652, FILIP1, KCNMA1, TGFBR3, NEXMIF, PDE3B, RNF180, CHD9, PDZRN3, MYLK, SORBS2, FBXO32, ABCA1, PIK3R1, PHC3, NT5DC3, ACACB, MYOCD,
AC002366.3, C3orf70, METTL24, STARD9, HCFC2, RYR2, ABCA6, ASB2, PGM5, SYNM, HLF, PTPRG, MACF1, PRDM6, DIXDC1, SLC8A1, NBEA, HIPK3, PPP1R12A, DDR2, RUNX1T1, EPHA6, PEG3, KANK2, ANKRD12,
EPS15, PTCHD1, CSRP1, NRXN3, CACNA2D1, NHLRC2, MTR, CPED1, MAB21L2, TNRC6B, RBMS3, EML1, LRCH2, VPS13C, PJA2, CRYBG3, POPDC1, PTGIS, RP1-27C22.1, PER3, PLN, PDZRN4, CDON, MAMDC2, BAZ2B,
CHRM3, PLCB1, TMTC2, SEMA3C, ZNF208, RP11-358D17.1, GUCY1A1, GTF2A1L, AC005588.2, ZEB1, ATP2B4, MBNL1, GALNT17, DEPTOR, CILP, PALLD, CAB39L, RP11-315D13.1, MTND4LP9, AC013461.1, ARHGAP6, MESTP1, RYR3, ELOBP3, MYO9A,
SEMA3E, HOOK3, SPARCL1, CREBRF, FOXP1, ANKAR, MSRB3, EVI5, ASH1L, RNF217, ATP1A2, PDE4D, MEIS1, ZNF91, LONRF2, PDS5B, HYDIN2, ITPR1, PDE3A, IGF1R, ANKS1B, MBD5, LNPEP, NRXN1, HDAC4,
UBR3, ASB5, ZNF25, PCMTD1, ITGA1, TSHZ2, TNXB, NIBAN1, GPC6, EPHA7, PPP2R3A, ANGPTL1, DPP6, CCBE1, KIAA0408, DPP8, LMOD1, ZNF292, FYCO1, RORA, PCDH7, GUCY1B1, ACTG2, AC004076.9, SCAPER,
GAB1, AC019070.1, ZNF141, CNN1, CTNNA3, KANK1, BMPR1A, REV3L, ADH1B, LHCGR, STAU2, LAMA2, TACR2, JPH2, OLFML2A, CLIP1, ARHGAP10, ITGA9, SPART, RABGAP1, ZNF254, CCSER2, AKT3, RO60, CDKL1,
AMOTL1, SECISBP2L, ARHGEF26, FBXO30, PARVA, TOGARAM1, EVC, KCNN3, CASQ2, TTC39B, ROR2, PRICKLE2, PPM1L, ADCY5, SLIT2, MPDZ, AKAP6, TTC23, THBS4, XRN1, C1QTNF7, KLF9, PRKAA2, DPT, CTB-56J15.1,
FGD6, ARB2A, KMT2C, ACTA2, SMAD9, TACC2, RP11-494I9.1, HECTD2, ELF2, ZNF808, LRFN5, RP11-114M1.3, ARID1B, EEA1, FGD4, COL21A1, WDR7, SLIT3, TPM1, LIFR, CTD-2146O16.1, CPXM2, PDK4, SMYD1, CFL2,
TTC28, KIF13A, PREX2, DIAPH2, OGN, DYM, ITIH5, NCAM2, VPS13D, MEIS2, APLF, REEP1, DCHS2, TMEM14EP, PRELP, TBCK, JCAD, CENPC, PBRM1, IGF1, DYNC2H1, PYGO1, RPL36P19, ZNF148, TBC1D1,
RP11-301M17.2, FERMT2, RP5-859I17.2, CAPN7, NLGN1, DIP2C-AS1, DCAF10, SAMD4A, CPLANE1, PDGFRA, PLXDC2, CDH19, STX17, USF3, MKLN1, DOP1A, RERG, LOC100421166, SMTN, ZCCHC24, AC005086.3, DMXL1, ATXN1, CNTLN, ZNF462
